Organism: Homo sapiens
Source: DSigDB
Evidence: kinase inhibitor profiling, Roche panel

Targets (1):
- CLK4 (CDC like kinase 4): Ki 10.0 nM

Compound: CHEMBL1682358
